Disease: cataract 42
Species: Homo sapiens
Database: GenCC gene-disease validity submissions
Identifier: MONDO:0007283

Genes (1):
- CRYBA2 (crystallin beta A2): limited (semidominant, Ambry Genetics); limited (autosomal dominant, Labcorp Genetics (formerly Invitae)) PMID:21212184 PMID:23508780; strong (autosomal dominant, G2P) PMID:23508780 PMID:28450710
